ZNF697 (zinc finger protein 697)
Homo sapiens, ChEA3 tissue library, endocrine glands

Content: genes co-expressed with the factor in samples of this tissue

Co-expressed genes (300):
NPM1P19, CA9, ZBTB6, RPS20P15, MID1, ANKRD50, ZSWIM6, MAPK6, ENTPD7, HNRNPA1P68, TYRP1, ZNF800, NAP1L4P1, SLC4A7, LA16C-60H5.7, ADORA2B, IL24, SQSTM1, FEM1C, UBA6, OSBPL8, BACH1, ZNF281, TRIO, MAPK6P3,
CBL, ADAM20P3, AC093616.4, SP4, CXCL8, TPBG, VENTXP3, FRMD6, TP53TG5, WDR36, RP11-551G24.2, TRIM37, CLIC4, HS3ST3A1, PWWP2A, GABRQ, FTH1P15, ZNF670, SEMA3C, DKK1, FGF2, FOXD1, ELL2, RP11-496I2.5, GNA13,
RASSF8, PTAR1, TRPC4, LRRC8E, NAA11, RP11-460B17.1, CELF1, CHD1, LHFPL2, RP11-529K1.3, TSC22D2, RAB3B, TMEM132A, ANO3, ULBP2, KB-226F1.4, TRIML1, CTAG2, TMPRSS15, CLDND1, COX6A1P2, XRN2, MAGEB2, AC133644.3, GRAMD4P7,
RPL41P2, HNRNPA1P49, UBTD2, RBM27, ZNF805, PDHA1P1, COLEC10, MPP3, RNF175, ADGRL4, ZSWIM4, RP11-18B3.2, OR51J1, HIF1A, POLR3D, SUMO4, AL109923.1, RP3-468K18.6, GLI3, SOCS6, NCOA3, RBM15, MAGEA3, OR51B2, SRP72P2,
RND3, HNRNPA3P9, MAP3K9, ZNF324, PTBP3, NFYAP1, URB2, RP11-78F17.3, BAGE2, LVRN, CBX5P1, RP11-59E19.3, SRFBP1, AC002075.3, PPP1R15B, AC068491.3, RP11-529H22.1, NF1P6, TOR1B, KLF7, RLIM, LARP1B, COQ10BP2, RP11-59K5.1, GPRIN1,
TMED7-TICAM2, MAFG, PALM2AKAP2, DOK5, CSAG2, CCNT1, TATDN1P1, SERTAD2, GNG12, NFIL3, DUSP10, RPL18AP3, GCNT7, ZBED6, ITGA5, NUP98, BDNF, RP11-123N4.4, EMC1, PMAIP1, RP5-1049G16.4, ABHD2, RPS6KC1, RP11-544O24.2, GPR176,
REST, RAD17P2, NUFIP2, POU5F1P5, IL13RA2, TYRO3P, BMS1P22, AFG2B, SPANXD, E2F7, RTTN, UHRF2, ACTR5, NBPF19, IQCJ-SCHIP1, TNPO1, PAQR3, B3GNT5, RBM12, OR51B3P, MFAP3, H1-4, RP11-170N16.2, RP11-451F14.1, KLHL25,
VPS18, SMCR8, ZNF473, MEX3B, TMEM201, RNF169, RPSAP52, CTD-2083E4.5, DYRK3, KPNA4, TAF4B, NOTCH2, RP11-397P13.6, PTPRR, SPANXC, RP11-290L1.4, GBE1, NF1P11, ETF1, RP11-406H23.5, RP11-156P1.2, H2BP1, ZNF322P1, ZCCHC2, ATP2B1,
CYP4F11, EIF3FP1, ZFR, SLC35F2, NGF, CTD-2010I16.1, SNX9, DNMT3B, PAICSP1, ITPRIP, CDK17, TNC, SPANXA1, SPANXA2, OR51B4, OCLM, PANK3, IPO7, EDIL3, HOXB9, SERPINB7, OR51I1, MAP3K7, NOC2L, MRPL49P2,
PI4K2A, OR51A10P, RP11-235P11.1, CEP295NL, RPRD1B, PYDC2, ARSJ, MMP3, PPP4R3C, TGIF2-RAB5IF, RPS3P2, TNFSF9, SPATA31C2, SATB2, PPP1R18, ZC3H11A, NRIP1, PTGER2, SLC38A2, SEC24A, ZNF644, RP11-575G13.2, RP4-814D15.1, POTEM, GEM,
MMP16, FOXL1, RP1-21O18.3, USP12, CNTNAP1, URB1, CPEB2, AC005336.4, PTPRK, DKK3, KITLG, CTB-75G16.1, POLHP1, ADAM17, EPG5, SYT1, SYS1, HIVEP2, PDPN, KDSR, RP11-30L15.4, TTI1, GAS2L3, FERP1, ZMYM1,
RP11-201O14.1, AC104389.31, MMP13, FBXO32, IRAK2, DIPK2A, MAGEB1, GTF2IP6, RBM48P1, MMP1, LCORL, NXF2B, OR51B8P, PLEKHA8, SIX4, GLIPR1, DDX43P1, RP11-447G11.1, KCTD4, ZSCAN20, RAD18, CSN1S1, EPHA5, RALGAPA1P1, COL12A1
